Set: 15297395-SuppTable4
Species: Homo sapiens
Database: Harmonizome dataset GeneSigDB Published Gene Signatures
Study: PMID:15297395
Link: http://genesigdb.org/genesigdb/signaturedetail.jsp?signatureId=15297395-SuppTable4
Set type: PubMedID
Association: gene-PubMedID associations by PubMedID of publication reporting gene signature
Measurement: association by data aggregation

Genes (383):
AAR2, ABCA1, ABCF2, ABLIM1, ACACB, ACAT1, ACHE, ACVR1, ACYP1, ADAM11, ADD1, ADRB3, AGRP, AKAP4, AKAP9, AKNA, ALDH6A1, ALDH7A1, ALOX12, AMY2B, ARHGEF7, ARLN, ART3, ARVCF, ASCL1,
ASL, ATP4B, ATP9A, ATP9B, ATXN2, AXIN2, AXL, B4GALT6, BAZ2B, BCL3, BCL6, BGN, BID, BLZF1, BMI1, BRD2, BRD8, BSCL2, BTN3A1, BTN3A2, C1QB, C3, C4A, CACNB1, CACNB2,
CACNB3, CAV1, CCDC93, CCL13, CCL17, CCL7, CCNB1, CCNL2, CCR2, CD99, CDC16, CDH15, CDH6, CDIPT, CDK10, CDK3, CDK5R1, CEACAM3, CELF6, CES1, CFAP206, CHIT1, CHST1, CILP, CIRBP,
CLBA1, CLDN1, CLK1, CLMN, CNN1, COASY, COG8, COL8A1, COL9A3, COQ7, CORO2A, COX15, CRHR1, CRIP2, CTBP1, CTNNAL1, CTSO, CUL4A, CX3CL1, CYFIP2, CYP2J2, DCUN1D1, DDAH2, DDIAS, DDO,
DDX5, DEAF1, DHODH, DIO2, DMTF1, DNAJC4, DNTT, DOCK1, DRC4, DTNB, ECM1, EMD, EML1, ENO2, ENTPD1, ENTPD6, EP400, EPS8, EREG, ETV2, EXOSC9, EXT2, FAM219B, FARP1, FARP2,
FBLN5, FBXO7, FCGRT, FCN2, FHL1, FMOD, FN1, FRK, FRS3, FSTL5, FURIN, FUT1, FZD7, GABRA3, GALC, GALNS, GGA2, GJB5, GLG1, GNRH1, GOLGB1, GPR143, GSE1, GSS, GTF2E1,
GTF3A, GTPBP8, HDC, HDLBP, HLA-DMA, HLA-DMB, HLA-DQB1, HLA-DRB5, HPS1, HSPA1L, IAPP, IDS, IGF1R, IL10RA, IL11, IL13RA1, IL33R, IL4, ILF3, ILK, INS, INSR, ITGAE, ITGB2, KCNMA1,
KCNMB1, KCNMB3, KIAA1958, KIF13B, KIF14, KIF3B, KIF5A, KLF7, KLK6, KLKB1, KLRC2, LDLRAD4, LHB, LMO1, LPAR2, LSS, LTF, LY6H, LYPLA1, M6PR, MANBA, MAP3K10, MAP4K4, MAPKBP1, MARCHF6,
MARS2, MASP2, MBTPS1, MCM3AP, MCTP2, MDFI, MDM2, MDN1, MED14, MEN1, METTL3, MGLL, MMP11, MOCOS, MPDZ, MPHOSPH9, MRPS27, MTM1, MUC5B, MXI1, MYH10, MYH8, MYO1B, MYO9A, NACAD,
NAGLU, NBL1, NCBP3, NDUFA10, NDUFV1, NEIL1, NEIL2, NEK9, NFS1, NGF, NISCH, NPHP4, NR3C2, NR4A3, NSMCE4A, NUMB, NXF1, NXPH1, OFD1, OGG1, OSBPL5, OVOL1, OXA1L, OXSM, P3H4,
PAX2, PAX8, PCDH8, PDK3, PDZK1, PER1, PEX10, PFAS, PHF2, PHKA2, PHKG1, PHYH, PIGF, PIGQ, PKD1, PLA2G1B, PLA2G6, PLCH2, PLEKHF2, PLSCR1, PNLIPRP1, PNN, POLR3F, PPHLN1, PPM1B,
PPP1R13B, PRL, PSMB2, PTPRT, PTTG1IP, QARS, RAB22A, RAB28, RAB4B, RAD54L2, RALA, RANBP17, RARRES1, RBM14, RBM5, RBM6, RGR, RHOBTB1, RIPK1, RN7SK, RNASE4, RPIA, RPL37A, RUSF1, SAA2,
SACM1L, SCEL, SCNN1A, SCTR, SDS, SELENBP1, SEMA4D, SERPINB2, SERPINB6, SERPINF1, SETBP1, SF1, SF3B1, SIRT1, SLC10A1, SLC10A2, SLC16A1, SLC23A1, SLC50A1, SLIT1, SMARCD3, SNCB, SNCG, SNRNP200, SON,
SOX17, SPARCL1, SPATA20, SPG7, SPIB, SPOCD1, SPOP, SPRR1A, SPRR3, SSH3, SULT1A3, SULT2B1, TAF1C, TAF7, TAP2, TBP, TBX5, TCAP, TCEA2, TGFBR3, THOC5, TIAL1, TIGAR, TLE2, TM4SF5,
TMEM94, TNFRSF14, TNFSF11, TOP2B, TRAP1, TRGV9, TRIM16, TRIM2, TSHR, TSPOAP1, TTC3, TTC4, UBE2G2, UBE2L3, UPK1A, USP11, VAMP3, VLDLR, VPS39, VSNL1, WASL, XPNPEP1, ZBTB14, ZBTB4, ZG16,
ZNF165, ZNF204P, ZNF211, ZNF226, ZNF263, ZNF266, ZNF3, ZNF804A
